Transcription factor: TBX21 (T-box transcription factor 21)
Species: Homo sapiens
Database: TFLink, small-scale evidence

Targets (14):
- NELFCD (negative elongation factor complex member C/D): chromatin immunoprecipitation assay, inferred by curator [ReMap, TRRUST]; PMID 21930963, 29087512, 29126285
- IL10 (interleukin 10): chromatin immunoprecipitation assay, inferred by curator [ReMap, TRRUST]; PMID 21507199, 29087512, 29126285
- IL4 (interleukin 4): chromatin immunoprecipitation assay, inferred by curator [GTRD, KEGG_via_DoRothEA, ReMap, TRRUST]; PMID 18504404, 22521571, 29126285, 19348920, 17541280, 27899662 and 2 more
- CNOT6 (CCR4-NOT transcription complex subunit 6): chromatin immunoprecipitation assay, inferred by curator [GTRD, ReMap, TRRUST]; PMID 29126285, 29087512, 14500650, 27924024
- CHST4 (carbohydrate sulfotransferase 4): inferred by curator [TRRUST]; PMID 22446378, 29087512
- CCR4 (C-C motif chemokine receptor 4): chromatin immunoprecipitation assay, inferred by curator [GTRD, TRRUST]; PMID 29087512, 14500650, 27924024
- CXCR3 (C-X-C motif chemokine receptor 3): chromatin immunoprecipitation assay, inferred by curator [GTRD, ReMap, TRRUST]; PMID 29126285, 21540308, 14500650, 27924024, 29087512
- IL13 (interleukin 13): chromatin immunoprecipitation assay, inferred by curator [GTRD, TRRUST]; PMID 18504404, 29087512, 27924024, 19348920
- FUT7 (fucosyltransferase 7): chromatin immunoprecipitation assay, inferred by curator [ReMap, TRRUST]; PMID 29087512, 29126285, 17075044
- IFNG (interferon gamma): chromatin immunoprecipitation assay, inferred by curator [GTRD, KEGG_via_DoRothEA, ReMap, TRRUST]; PMID 21507199, 16498264, 22521571, 29126285, 21540308, 19348920 and 11 more
- GATA3 (GATA binding protein 3): chromatin immunoprecipitation assay, inferred by curator [GTRD, KEGG_via_DoRothEA, TRRUST]; PMID 27924024, 29087512, 17075044, 27899662
- PTGDR2 (prostaglandin D2 receptor 2): inferred by curator [TRRUST]; PMID 29087512, 14500650
- NOCT (nocturnin): chromatin immunoprecipitation assay, inferred by curator [GTRD, ReMap, TRRUST]; PMID 29126285, 29087512, 14500650, 27924024
- YY1 (YY1 transcription factor): chromatin immunoprecipitation assay, inferred by curator [GTRD, ReMap, TRRUST]; PMID 29087512, 21272048, 29126285, 27924024
